Organism: Homo sapiens
Source: miEAA, NPInter mature

microRNAs (12):
- hsa-miR-320c
- hsa-miR-374b-3p
- hsa-miR-320d
- hsa-miR-542-3p
- hsa-miR-144-3p
- hsa-miR-151a-3p
- hsa-miR-4429
- hsa-miR-409-5p
- hsa-miR-320b
- hsa-miR-135b-5p
- hsa-miR-374a-3p
- hsa-miR-340-5p

microRNA set: RP11-10N23.4
